SEC14L2 (Homo sapiens): relations recorded in curated interaction databases

SEC14L2 interacts with ALDH4A1 (BioGRID) [PMID 35831314]; ALDH7A1 (BioGRID) [PMID 35831314]; ANXA7 (BioGRID) [PMID 35831314]; APEX1 (BioGRID) [PMID 28986522]; CSTB (BioGRID) [PMID 35831314]; GOT2 (BioGRID) [PMID 35831314]; GPI (BioGRID) [PMID 35831314]; HNRNPH1 (BioGRID) [PMID 26760575]; LYPLAL1 (BioGRID) [PMID 35831314]; NIT2 (BioGRID) [PMID 35831314]; PARK7 (BioGRID) [PMID 35831314]; PEBP1 (BioGRID) [PMID 35831314]; PIK3CG (HPRD) [PMID 12757856]; PIR (BioGRID) [PMID 35831314]; PMM2 (BioGRID) [PMID 35831314]; RAC2 (BioGRID) [PMID 35831314]; RFK (BioGRID) [PMID 35831314]; RIDA (BioGRID) [PMID 35831314]; S100A11 (BioGRID) [PMID 35831314]; SEC14L3 (IntAct/BioGRID) [PMID 28514442, 33961781]; SELENBP1 (BioGRID) [PMID 35831314]; SPANXN2 (BioGRID) [PMID 33961781]; TRIM67 (BioGRID) [PMID 36215168].